Peptidase M10A, cysteine switch, zinc binding site
Homo sapiens, Harmonizome dataset InterPro Predicted Protein Domain Annotations

Link: https://www.ebi.ac.uk/interpro/entry/IPR021158
Set type: protein domain
Association: protein-protein domain associations by sequence similarity to domain signatures
Measurement: association by computational motif search

Genes (15):
MMP8, MMP10, MMP3, MMP7, MMP14, MMP12, MMP27, MMP1, MMP20, MMP13, MMP15, MMP11, MMP9, MMP2, MMP16
